Organism: Homo sapiens
Source: Enrichr library Rare Diseases GeneRIF ARCHS4 Predictions
Set type: genes associated with a disease
Resource: https://www.ncbi.nlm.nih.gov/gene/about-generif

Genes (200):
ACTN1, ADAM33, ADAM9, ADAMTS1, ADAMTS2, ADGRA2, AFAP1, ALDH1L2, ALPK2, ARHGEF17, ARMC9, ARSJ, ATP2B4, ATP8B1, BCAR3, BDKRB2, BDNF, BMP1, BMPR2, CALD1, CALU, CAV1, CAVIN1, CCBE1, CCDC80,
CCDC9B, CCN1, CCND1, CD151, CD248, CDC42BPB, CDH11, CEMIP, CITED2, CKAP4, CLIC4, CLMP, CNOT12, COL12A1, COL16A1, COL1A1, COL1A2, COL4A2, COL5A1, COL5A2, COL6A1, COL6A2, COL6A3, COLEC12, COPZ2,
CREB3L1, CRIM1, DCBLD1, DDR2, DKK1, DKK3, DSEL, EFEMP2, EHD2, EMILIN1, EVC, EXT1, FAM114A1, FBLIM1, FBLN1, FBLN2, FBLN5, FBN1, FERMT2, FGF5, FKBP10, FKBP9, FN1, FRMD6, FSTL1,
FZD6, GALNT5, GAS6, GNG12, GPC1, GPX8, GREM1, HDLBP, HEG1, IGFBP4, IGFBP6, IRS1, ITGA11, ITGB1, ITPRIPL2, JCAD, KANK2, KIF13A, KIRREL1, LAMA2, LAMA4, LAMB1, LAMB2, LAMC1, LAYN,
LIMA1, LMO7, LOX, LOXL1, LOXL2, LRP1, LTBP2, MARCHF4, MARVELD1, MKX, MMP2, MRC2, MRGPRF, MXRA5, MXRA7, MXRA8, MYL9, MYLK, MYO1B, MYO1C, MYOF, NDST1, NEK7, NIBAN2, NID1,
NID2, NRP1, NT5E, NTN4, OSMR, OSR2, OXTR, PAMR1, PARVA, PCDHGB5, PCOLCE, PDGFRB, PHLDA3, PKD2, PLOD1, PRRX1, PRRX2, PSG5, PTK7, PTPN14, PTPN21, PTPRK, PXDC1, PXDN, RAB11FIP5,
RAI14, RBMS2, RCN3, RECK, RHBDF1, SASH1, SCARF2, SEC24D, SEC61A1, SEPTIN10, SEPTIN11, SERPINH1, SETD7, SH3BP4, SH3PXD2A, SHC1, SLC12A4, SMTN, SNAI2, SNTB2, SNX33, SOCS5, SPARC, SSC5D, SSH1,
SSTR1, STC2, SYDE1, TAGLN, TANC1, TBX3, TEAD1, TGFB1I1, THBS1, THBS2, THSD4, TIMP2, TNFRSF11B, TPM4, TRAM2, TRIO, TWIST2, TWSG1, UACA, USP53, VASN, VEGFC, WNT5A, WNT5B, YAP1

Gene set: Mayer-Rokitansky-Kuster-Hauser syndrome
